Set: percutaneous
Species: Homo sapiens
Database: Harmonizome dataset GeneRIF Biological Term Annotations
Set type: biological term
Association: gene-biological term associations from literature-supported statements describing functions of genes
Measurement: association by literature curation

Genes (64):
ABCB1, ACE, ADAMTS13, ADIPOQ, AGTR1, AHSG, ANGPT1, ANGPT2, APLN, CCL2, CCL5, CD40, CKB, CKM, CRP, CST3, CYP2C19, ECE1, EDN1, EDNRA, EDNRB, ENG, FTH1, HBA1, HEXD,
HMGB1, IFNG, IL10, IL13, IL18, IL1B, IL1RN, IL4, IL6, ITGAV, ITGB3, LCN2, LGALS3, LPA, MMP2, MMP3, NOS3, NPPB, NR4A2, P2RY12, PAPPA, PGF, PLA2G7, PON1, SELP,
SERPINE1, SPP1, TGM2, THBS1, TLR4, TNF, TNFRSF11B, TNFSF10, TNNI3, TNNT2, VASP, VDR, VEGFA, VWF
